# Mex3a

Organism: Mus musculus
Source: miEAA, miRTarBase mature

microRNAs (4):
mmu-let-7b-5p, mmu-miR-335-3p, mmu-miR-369-3p, mmu-miR-374b-5p
